ribonucleotide metabolic process
Arabidopsis thaliana, Gene Ontology annotations

The chemical reactions and pathways involving a ribonucleotide, a compound consisting of ribonucleoside (a base linked to a ribose sugar) esterified with a phosphate group at either the 3' or 5'-hydroxyl group of the sugar.

Identifier: GO:0009259
Synonyms: ribonucleotide metabolism
Parent terms: is a nucleotide metabolic process; is a ribose phosphate metabolic process
Child terms with annotated genes: purine ribonucleotide metabolic process (149); pyrimidine ribonucleotide metabolic process (27); ribonucleotide biosynthetic process (100); ribonucleotide catabolic process (59); FMN metabolic process (1)
Aspect: biological process
Evidence codes: TAS traceable author statement

Genes annotated directly (1):
- RNR2A (ribonucleotide reductase 2A): acts upstream of or within, TAS PMID:10542051

Further genes annotated to more specific terms (172):
ADK1, ADK2, ADSS, AGK2, APT1, APT2, APT3, APT4, APT5, APTX, ASE1, ASE2, ASE3, AT1G12000, AT1G16350, AT1G17410, AT1G20950, AT1G22170, AT1G30680, AT1G30820, AT1G31220, AT1G36280, AT1G47370, AT1G47845, AT1G51650,
AT1G56190, AT1G63660, AT1G70570, AT1G76550, AT1G79470, AT2G05140, AT2G07698, AT2G07741, AT2G19680, AT2G34890, AT2G36580, AT2G37690, AT3G04050, AT3G06200, AT3G18680, AT3G25960, AT3G49160, AT3G52990, AT3G54470, AT3G55650, AT3G55810, AT3G60180, AT3G60961, AT4G00895, AT4G02120,
AT4G17360, AT4G18440, AT4G20320, AT4G23895, AT4G23900, AT4G25280, AT4G26210, AT4G26390, AT4G29480, AT5G08570, AT5G08670, AT5G08680, AT5G08690, AT5G42740, AT5G47030, AT5G47435, AT5G48960, AT5G56350, AT5G63680, ATHXK4, AtMg00040, atp1, ATP3, ATP4, ATP5,
ATP6-1, atp6-2, atp9, atpA, atpB, ATPC1, ATPC2, ATPD, atpE, atpF, atpH, atpI, ATPQ, CARA, CRSH, emb2742, ENO1, ENOC, FAC1, FBA1, FBA2, FBA4, FBA5, FBA6, FBA7,
FBA8, FMN/FHY, GAPC1, GAPC2, GAPCP-1, GAPCP-2, GC1, GK-1, HGPT, HINT3, HINT4, HIT3, HKL1, HKL3, HXK1, HXK2, HXK3, iPGAM1, iPGAM2, LOS2, MEE51, NDPK1, NDPK2, NDPK3, NOGC1,
PARG2, PDE334, PDE345, PEPR1, PFK1, PFK2, PFK3, PFK4, PFK5, PFK6, PFK7, PGI1, PGK, PGK1, PGM, PKP-ALPHA, PKP-BETA1, PKp3, PSKR1, PUR2, PUR4, PUR5, PUR7, PYR4, PYR6,
PYRB, PYRD, RSH1, RSH2, RSH3, TEJ, TIM, TPI, UK/UPRT1, UKL2, UKL3, UKL4, UKL5, UPP, VAB1, VAB2, VAB3, VHA-A, VHA-A2, VHA-A3, VMA10, WAKL10
